Gene list: supernumerary ribs
Species: Homo sapiens
Database: Harmonizome dataset HPO Gene-Disease Associations
Description: The presence of more than 12 rib pairs. (Human Phenotype Ontology, HP_0005815)
Link: http://compbio.charite.de/hpoweb/showterm?id=HP:0005815
Set type: phenotype
Association: gene-phenotype associations by mapping disease genes to disease phenotypes
Measurement: association by data aggregation

Genes (13):
ANKRD11, GPC3, IKBKG, NIPBL, PAX3, PTCH1, PTCH2, RBM8A, RUNX2, SKI, SOX2, SUFU, ZBTB16
